# early-childhood-onset neurodegeneration with retinitis pigmentosa, sensorineural hearing loss, and demyelinating peripheral neuropathy

Organism: Drosophila melanogaster
Source: Alliance of Genome Resources disease annotations
Evidence codes: IEA electronic annotation

A neurodegenerative disease characterized by onset in early childhood of progressive walking difficulties, progressive visual impairment and blindness due to retinitis pigmentosa, sensorineural hearing loss, demyelinating peripheral neuropathy, and severely impaired intellectual development with poor or absent speech that has material basis in homozygous mutation in the KLC4 gene on chromosome 6p21.

Associated genes (1):
- Klc (Kinesin light chain): implicated via orthology, IEA based on KLC4 (Hsa)

Identifier: DOID:0070806
Synonyms: CONDRHN; NEURODEGENERATION, EARLY-CHILDHOOD-ONSET, WITH RETINITIS PIGMENTOSA, SENSORINEURAL HEARING LOSS, AND DEMYELINATING PERIPHERAL NEUROPATHY
Parent terms: is a autosomal recessive disease; is a sensorineural hearing loss; is a retinitis pigmentosa; is a neurodegenerative disease; is a neuropathy
